orofaciodigital syndrome I
Rattus norvegicus, Alliance of Genome Resources disease annotations

An orofaciodigital syndrome that is characterized by malformations of the face, oral cavity, and digits, has material basis in X-linked dominant inheritance of the OFD1 gene with lethality in males and is associated with polycystic kidney disease.

Identifier: DOID:0060316
Synonyms: OFD1; OFDS I; oral-facial-digital syndrome, type 1; oral facial digital syndrome, type I; orofaciodigital syndrome 1; orofaciodigital syndrome type1
Parent terms: is a X-linked dominant disease; is a orofaciodigital syndrome
Evidence codes: IEA electronic annotation

Associated genes (1):
- Ofd1 (Ofd1 centriole and centriolar satellite protein): implicated via orthology, IEA based on OFD1 (Hsa), Ofd1 (Mmu)
